complement component C5a signaling pathway
Macaca mulatta, Gene Ontology annotations

A G protein-coupled receptor signaling pathway initiated by a C5a component of the complement pathway binding to a complement receptor, and ending with regulation of a downstream cellular process. C5a is a peptide derived from the C5 complement factor.

Identifier: GO:0038178
Synonyms: complement component C5a-induced signaling pathway
Parent terms: is a complement receptor mediated signaling pathway; is a G protein-coupled receptor signaling pathway
Aspect: biological process
Evidence codes: IEA electronic annotation

Genes annotated directly (3):
- C3AR1 (complement C3a receptor 1): involved in, IEA
- C5AR1 (complement C5a receptor 1): involved in, IEA
- C5AR2 (complement C5a receptor 2): involved in, IEA
